# negative regulation of interleukin-2-mediated signaling pathway

Organism: Mus musculus
Source: Gene Ontology annotations
Aspect: biological process
Evidence codes: IMP mutant phenotype; ISO sequence orthology

Any process that stops, prevents or reduces the frequency, rate or extent of interleukin-2-mediated signaling pathway.

Genes annotated directly (1):
- Ptpn2 (protein tyrosine phosphatase, non-receptor type 2): involved in, IMP PMID:11909529; ISO

Identifier: GO:1902206
Synonyms: down regulation of IL-2-mediated signaling pathway; down regulation of interleukin-2-mediated signaling pathway; down regulation of interleukin-2-mediated signalling pathway; down-regulation of IL-2-mediated signaling pathway; down-regulation of interleukin-2-mediated signaling pathway; down-regulation of interleukin-2-mediated signalling pathway
Parent terms: is a negative regulation of cytokine-mediated signaling pathway; is a regulation of interleukin-2-mediated signaling pathway
Regulates: negatively regulates interleukin-2-mediated signaling pathway
